Organism: Mus musculus
Source: miEAA, miRBase Cluster precursor

microRNAs (2):
mmu-mir-15b mmu-mir-16-2

microRNA set: chr3 69009772 69009996
